microRNA set: COL14A1
Species: Homo sapiens
Database: miEAA, miRTarBase mature

microRNAs (12):
- hsa-miR-210-5p
- hsa-miR-548an
- hsa-miR-1913
- hsa-miR-4758-3p
- hsa-miR-3189-5p
- hsa-miR-6810-3p
- hsa-miR-324-3p
- hsa-miR-6752-3p
- hsa-miR-324-5p
- hsa-miR-5699-5p
- hsa-miR-6801-3p
- hsa-miR-7108-3p
